Organism: Homo sapiens
Source: Enrichr library Virus-Host PPI P-HIPSTer 2020
Set type: human proteins that interact, or are predicted to interact, with a virus or viral protein
Resource: http://phipster.org/

Genes (33):
- ATM (ATM serine/threonine kinase)
- BRCA1 (BRCA1 DNA repair associated)
- CHAMP1 (chromosome alignment maintaining phosphoprotein 1)
- DPPA5 (developmental pluripotency associated 5)
- EGFR (epidermal growth factor receptor)
- EGR1 (early growth response 1)
- ELAVL1 (ELAV like RNA binding protein 1)
- ESR1 (estrogen receptor 1)
- EZR (ezrin)
- FN1 (fibronectin 1)
- GLIS3 (GLIS family zinc finger 3)
- GRB2 (growth factor receptor bound protein 2)
- HNRNPK (heterogeneous nuclear ribonucleoprotein K)
- IGF2BP1 (insulin like growth factor 2 mRNA binding protein 1)
- ITGA4 (integrin subunit alpha 4)
- KHSRP (KH-type splicing regulatory protein)
- MSN (moesin)
- PCBP1 (poly(rC) binding protein 1)
- PCBP2 (poly(rC) binding protein 2)
- RAD23B (RAD23 nucleotide excision repair protein B)
- RB1 (RB transcriptional corepressor 1)
- RBL1 (RB transcriptional corepressor like 1)
- RBL2 (RB transcriptional corepressor like 2)
- SQSTM1 (sequestosome 1)
- SRC (SRC proto-oncogene, non-receptor tyrosine kinase)
- STAT1 (signal transducer and activator of transcription 1)
- STAT3 (signal transducer and activator of transcription 3)
- SUMO1 (small ubiquitin like modifier 1)
- SUMO2 (small ubiquitin like modifier 2)
- UBC (ubiquitin C)
- UBD (ubiquitin like modifier D)
- VARS1 (valyl-tRNA synthetase 1)
- VCAM1 (vascular cell adhesion molecule 1)

Gene set: Human papillomavirus type 13 E7 (gene: E7)
